# trans-4-hydroxy-L-proline catabolic process

Organism: Canis lupus familiaris
Source: Gene Ontology annotations
Aspect: biological process
Evidence codes: IEA electronic annotation

The chemical reactions and pathways resulting in the breakdown of trans-4-hydroxy-L-proline.

Genes annotated directly (2):
- HOGA1 (4-hydroxy-2-oxoglutarate aldolase 1): involved in, IEA
- PRODH2 (proline dehydrogenase 2): involved in, IEA

Identifier: GO:0019470
Synonyms: 4-hydroxyproline breakdown; 4-hydroxyproline catabolism; 4-hydroxyproline degradation
Parent terms: is a amino acid catabolic process; is a modified amino acid catabolic process; is a non-proteinogenic amino acid catabolic process
